# mir-105

Organism: Homo sapiens
Source: miEAA, miRBase Family precursor

microRNAs (2):
hsa-mir-105-1 hsa-mir-105-2
